frontotemporal dementia and/or amyotrophic lateral sclerosis 2
Homo sapiens, Rat Genome Database disease ontology annotations

An amyotrophic lateral sclerosis that has material basis in mutation in the CHCHD10 gene on chromosome 22. It is characterized by adult onset of either frontotemporal dementia and/or amyotrophic lateral sclerosis.

Identifier: DOID:0060214
Synonyms: FTDALS2
Parent terms: is a Frontotemporal Dementia and/or Amyotrophic Lateral Sclerosis
Evidence codes: IAGP association of genotype and phenotype

Genes annotated directly (2):
- CHCHD10 (coiled-coil-helix-coiled-coil-helix domain containing 10): IAGP from OMIM; IAGP from ClinVar PMID:17576681; IAGP from ClinVar PMID:24934289; 5 more
- SPG7 (SPG7 matrix AAA peptidase subunit, paraplegin): IAGP from ClinVar PMID:16534102
